Set: amphetamine abuse
Species: Homo sapiens
Database: Harmonizome dataset DISEASES Text-mining Gene-Disease Association Evidence Scores
Description: A substance abuse that involves the recurring use of amphetamines despite negative consequences. (Human Disease Ontology, DOID_670)
Set type: disease
Association: gene-disease associations from automated text-mining of biomedical literature
Measurement: association by text-mining

Genes (12):
- GABBR1 (gamma-aminobutyric acid type B receptor subunit 1)
- SLC6A2 (solute carrier family 6 member 2)
- GRM2 (glutamate metabotropic receptor 2)
- IVD (isovaleryl-CoA dehydrogenase)
- GRM5 (glutamate metabotropic receptor 5)
- PVALB (parvalbumin)
- PER2 (period circadian regulator 2)
- NTS (neurotensin)
- MAPK14 (mitogen-activated protein kinase 14)
- MAOB (monoamine oxidase B)
- NPS (neuropeptide S)
- SLC17A5 (solute carrier family 17 member 5)
